arachidonic acid
Homo sapiens, DSigDB

Evidence: PubChem bioassay activity

Targets (13):
- VDR (vitamin D receptor): Potency 5.6234 uM; Potency 7.9433 uM
- EHMT2 (euchromatic histone lysine methyltransferase 2): Potency 15.8489 uM
- OXTR (oxytocin receptor)
- MAPT (microtubule associated protein tau): Potency 12.5893 uM; Potency 28.1838 uM
- HPGD (15-hydroxyprostaglandin dehydrogenase): Potency 15.8489 uM
- GFER (growth factor, augmenter of liver regeneration)
- TDP1 (tyrosyl-DNA phosphodiesterase 1): Potency 11.5821 uM; Potency 23.715 uM; Potency 29.8554 uM
- USP1 (ubiquitin specific peptidase 1): Potency 50.1187 uM
- POLK (DNA polymerase kappa): Potency 12.5893 uM; Potency 15.8489 uM
- KAT2A (lysine acetyltransferase 2A): Potency 22.3872 uM
- ALOX15 (arachidonate 15-lipoxygenase): Potency 0.0794 uM; Potency 0.3162 uM
- ALDH1A1 (aldehyde dehydrogenase 1 family member A1): Potency 2.8184 uM; Potency 7.9433 uM
- PLA2G7 (phospholipase A2 group VII)
